Organism: Homo sapiens
Source: Harmonizome dataset DisGeNET Gene-Disease Associations
Set type: disease
Association: gene-disease associations curated from genetic association studies
Measurement: genetic association by data aggregation from genome-wide association and other genetic association studies

Genes (18):
ZFPM2 UFD1 NFATC1 RREB1 JAG1 COMT ARVCF HEY2 SEC24C TBX1 JMJD1C HIRA RASA1 LIF IL6 TBX5 PLD1 GP1BB

Set: Tricuspid Atresia
Failure to develop of the tricuspid valve and thus lack of the normal connection between the right atrium and the right ventricle. (Human Phenotype Ontology, HP_0011662)
Link: https://www.disgenet.org/browser/0/1/0/C0243002
